Optic disc drusen
Homo sapiens, Human Phenotype Ontology gene annotations

Optic disc drusen are acellular, calcified deposits within the optic nerve head. Optic disc drusen are congenital and developmental anomalies of the optic nerve head, representing hyaline-containing bodies that, over time, appear as elevated, lumpy irregularities on the anterior portion of the optic nerve.

Identifier: HP:0012426
Synonyms: Optic nerve head drusen
Parent terms: is a Drusen; is a Abnormal optic disc morphology

Genes with this phenotype in their diseases (119):
- IDH3A (isocitrate dehydrogenase (NAD(+)) 3 catalytic subunit alpha): Retinitis pigmentosa (ORPHA:791, frequent)
- TUB (TUB bipartite transcription factor): Retinitis pigmentosa (ORPHA:791, frequent)
- SLC7A14 (solute carrier family 7 member 14): Retinitis pigmentosa (ORPHA:791, frequent)
- IDH3B (isocitrate dehydrogenase (NAD(+)) 3 non-catalytic subunit beta): Retinitis pigmentosa (ORPHA:791, frequent)
- PROM1 (prominin 1): Retinitis pigmentosa (ORPHA:791, frequent)
- BBS1 (Bardet-Biedl syndrome 1): Retinitis pigmentosa (ORPHA:791, frequent)
- RNU6-9 (RNA, U6 small nuclear 9): Retinitis pigmentosa (ORPHA:791, frequent)
- CNGB1 (cyclic nucleotide gated channel subunit beta 1): Retinitis pigmentosa (ORPHA:791, frequent)
- RNU6-1 (RNA, U6 small nuclear 1): Retinitis pigmentosa (ORPHA:791, frequent)
- DHDDS (dehydrodolichyl diphosphate synthase subunit): Retinitis pigmentosa (ORPHA:791, frequent)
- EYS (EGF-like photoreceptor maintenance factor): Retinitis pigmentosa (ORPHA:791, frequent)
- AGBL5 (AGBL carboxypeptidase 5): Retinitis pigmentosa (ORPHA:791, frequent)
- PRPF31 (pre-mRNA processing factor 31): Retinitis pigmentosa (ORPHA:791, frequent)
- IMPDH1 (inosine monophosphate dehydrogenase 1): Leber congenital amaurosis (ORPHA:65, occasional); Retinitis pigmentosa (ORPHA:791, frequent)
- KIAA1549 (KIAA1549): Retinitis pigmentosa (ORPHA:791, frequent)
- FAM161A (FAM161 centrosomal protein A): Retinitis pigmentosa (ORPHA:791, frequent)
- HKDC1 (hexokinase domain containing 1): Retinitis pigmentosa (ORPHA:791, frequent)
- DHX38 (DEAH-box helicase 38): Retinitis pigmentosa (ORPHA:791, frequent)
- KLHL7 (kelch like family member 7): Retinitis pigmentosa (ORPHA:791, frequent)
- NMNAT1 (nicotinamide nucleotide adenylyltransferase 1): Leber congenital amaurosis (ORPHA:65, occasional)
- RPGR (retinitis pigmentosa GTPase regulator): Retinitis pigmentosa (ORPHA:791, frequent)
- SCAPER (S-phase cyclin A associated protein in the ER): Retinitis pigmentosa (ORPHA:791, frequent)
- TTC8 (tetratricopeptide repeat domain 8): Retinitis pigmentosa (ORPHA:791, frequent)
- KIZ (kizuna centrosomal protein): Retinitis pigmentosa (ORPHA:791, frequent)
- COQ8B (coenzyme Q8B): Retinitis pigmentosa (ORPHA:791, frequent)
- IMPG2 (interphotoreceptor matrix proteoglycan 2): Retinitis pigmentosa (ORPHA:791, frequent)
- RHO (rhodopsin): Retinitis pigmentosa (ORPHA:791, frequent)
- OFD1 (OFD1 centriole and centriolar satellite protein): Retinitis pigmentosa (ORPHA:791, frequent)
- ZNF408 (zinc finger protein 408): Retinitis pigmentosa (ORPHA:791, frequent)
- RPGRIP1 (RPGR interacting protein 1): Leber congenital amaurosis (ORPHA:65, occasional)
- TULP1 (TUB like protein 1): Leber congenital amaurosis (ORPHA:65, occasional); Retinitis pigmentosa (ORPHA:791, frequent)
- ROM1 (retinal outer segment membrane protein 1): Retinitis pigmentosa (ORPHA:791, frequent)
- LRAT (lecithin retinol acyltransferase): Leber congenital amaurosis (ORPHA:65, occasional); Severe early-childhood-onset retinal dystrophy (ORPHA:364055, frequent); Retinitis pigmentosa (ORPHA:791, frequent)
- AHR (aryl hydrocarbon receptor): Retinitis pigmentosa (ORPHA:791, frequent)
- XYLT1 (xylosyltransferase 1): autosomal recessive inherited pseudoxanthoma elasticum (OMIM:264800)
- RP9 (RP9 pre-mRNA splicing factor): Retinitis pigmentosa (ORPHA:791, frequent)
- ALMS1 (ALMS1 centrosome and basal body associated protein): Leber congenital amaurosis (ORPHA:65, occasional); Severe early-childhood-onset retinal dystrophy (ORPHA:364055, frequent)
- ZNF513 (zinc finger protein 513): Retinitis pigmentosa (ORPHA:791, frequent)
- IFT140 (intraflagellar transport 140): Leber congenital amaurosis (ORPHA:65, occasional); Retinitis pigmentosa (ORPHA:791, frequent)
- USH2A (usherin): Retinitis pigmentosa (ORPHA:791, frequent)
- RNU4-2 (RNA, U4 small nuclear 2): Retinitis pigmentosa (ORPHA:791, frequent)
- IFT88 (intraflagellar transport 88): Retinitis pigmentosa (ORPHA:791, frequent)
- RBP3 (retinol binding protein 3): Retinitis pigmentosa (ORPHA:791, frequent)
- RD3 (RD3 regulator of GUCY2D): Leber congenital amaurosis (ORPHA:65, occasional)
- CRX (cone-rod homeobox): Leber congenital amaurosis (ORPHA:65, occasional); Retinitis pigmentosa (ORPHA:791, frequent)
- HGSNAT (heparan-alpha-glucosaminide N-acetyltransferase): Retinitis pigmentosa (ORPHA:791, frequent)
- POMGNT1 (protein O-linked mannose N-acetylglucosaminyltransferase 1 (beta 1,2-)): Retinitis pigmentosa (ORPHA:791, frequent)
- OTX2 (orthodenticle homeobox 2): Leber congenital amaurosis (ORPHA:65, occasional); Severe early-childhood-onset retinal dystrophy (ORPHA:364055, frequent)
- RP1L1 (RP1 like 1): Retinitis pigmentosa (ORPHA:791, frequent)
- BEST1 (bestrophin 1): Retinitis pigmentosa (ORPHA:791, frequent)
- CABP4 (calcium binding protein 4): Leber congenital amaurosis (ORPHA:65, occasional); Severe early-childhood-onset retinal dystrophy (ORPHA:364055, frequent)
- FSD1L (fibronectin type III and SPRY domain containing 1 like): Retinitis pigmentosa (ORPHA:791, frequent)
- GUCY2D (guanylate cyclase 2D, retinal): Leber congenital amaurosis 1 (OMIM:204000, 1/6); Leber congenital amaurosis (ORPHA:65, occasional)
- NRL (neural retina leucine zipper): Retinitis pigmentosa (ORPHA:791, frequent)
- RDH12 (retinol dehydrogenase 12): Leber congenital amaurosis (ORPHA:65, occasional); Retinitis pigmentosa (ORPHA:791, frequent)
- SNRNP200 (small nuclear ribonucleoprotein U5 subunit 200): Retinitis pigmentosa (ORPHA:791, frequent)
- ABCC6 (ATP binding cassette subfamily C member 6): autosomal recessive inherited pseudoxanthoma elasticum (OMIM:264800)
- CFAP418 (cilia and flagella associated protein 418): Retinitis pigmentosa (ORPHA:791, frequent)
- IFT43 (intraflagellar transport 43): Retinitis pigmentosa (ORPHA:791, frequent)
- XYLT2 (xylosyltransferase 2): autosomal recessive inherited pseudoxanthoma elasticum (OMIM:264800)
- RPE65 (retinoid isomerohydrolase RPE65): Leber congenital amaurosis (ORPHA:65, occasional); Severe early-childhood-onset retinal dystrophy (ORPHA:364055, frequent); Retinitis pigmentosa (ORPHA:791, frequent)
- CRB1 (crumbs cell polarity complex component 1): Leber congenital amaurosis (ORPHA:65, occasional); Retinitis pigmentosa (ORPHA:791, frequent)
- CERKL (CERK like autophagy regulator): Retinitis pigmentosa (ORPHA:791, frequent)
- PRCD (photoreceptor disc component): Retinitis pigmentosa (ORPHA:791, frequent)
- CFAP20 (cilia and flagella associated protein 20): Retinitis pigmentosa (ORPHA:791, frequent)
- FSCN2 (fascin actin-bundling protein 2, retinal): Retinitis pigmentosa (ORPHA:791, frequent)
- CLRN1 (clarin 1): Retinitis pigmentosa (ORPHA:791, frequent)
- ABCA4 (ATP binding cassette subfamily A member 4): Retinitis pigmentosa (ORPHA:791, frequent)
- CEP290 (centrosomal protein 290): Leber congenital amaurosis (ORPHA:65, occasional)
- PRPF6 (pre-mRNA processing factor 6): Retinitis pigmentosa (ORPHA:791, frequent)
- SEMA4A (semaphorin 4A): Retinitis pigmentosa (ORPHA:791, frequent)
- PRPH2 (peripherin 2): Leber congenital amaurosis (ORPHA:65, occasional); Severe early-childhood-onset retinal dystrophy (ORPHA:364055, frequent); Retinitis pigmentosa (ORPHA:791, frequent)
- RLBP1 (retinaldehyde binding protein 1): Retinitis pigmentosa (ORPHA:791, frequent)
- PDE6B (phosphodiesterase 6B): Retinitis pigmentosa (ORPHA:791, frequent)
- PCARE (photoreceptor cilium actin regulator): Retinitis pigmentosa (ORPHA:791, frequent)
- ARL3 (ARF like GTPase 3): Retinitis pigmentosa (ORPHA:791, frequent)
- PRPF8 (pre-mRNA processing factor 8): retinitis pigmentosa 13 (OMIM:600059, 1/7); Retinitis pigmentosa (ORPHA:791, frequent)
- CA4 (carbonic anhydrase 4): Retinitis pigmentosa (ORPHA:791, frequent)
- PRPF4 (pre-mRNA splicing tri-snRNP complex factor PRPF4): Retinitis pigmentosa (ORPHA:791, frequent)
- NEK2 (NIMA related kinase 2): Retinitis pigmentosa (ORPHA:791, frequent)
- TOPORS (TOP1 binding arginine/serine rich protein, E3 ubiquitin ligase): Retinitis pigmentosa (ORPHA:791, frequent)
- ARL6 (ARF like GTPase 6): Retinitis pigmentosa (ORPHA:791, frequent)
- SPATA7 (spermatogenesis associated 7): Leber congenital amaurosis (ORPHA:65, occasional); Severe early-childhood-onset retinal dystrophy (ORPHA:364055, frequent); Retinitis pigmentosa (ORPHA:791, frequent)
- CNGA1 (cyclic nucleotide gated channel subunit alpha 1): Retinitis pigmentosa (ORPHA:791, frequent)
- ARL2BP (ARF like GTPase 2 binding protein): Retinitis pigmentosa (ORPHA:791, frequent)
- TUBB4B (tubulin beta 4B class IVb): Leber congenital amaurosis (ORPHA:65, occasional)
- REEP6 (receptor accessory protein 6): Retinitis pigmentosa (ORPHA:791, frequent)
- PRPF3 (pre-mRNA processing factor 3): Retinitis pigmentosa (ORPHA:791, frequent)
- IFT172 (intraflagellar transport 172): Retinitis pigmentosa (ORPHA:791, frequent); retinitis pigmentosa 71 (OMIM:616394, 2/2)
- PDE6G (phosphodiesterase 6G): Retinitis pigmentosa (ORPHA:791, frequent)
- MFRP (membrane frizzled-related protein): isolated microphthalmia 5 (OMIM:611040, 4/4)
- PCYT1A (phosphate cytidylyltransferase 1A, choline): Leber congenital amaurosis (ORPHA:65, occasional)
- SAXO6 (stabilizer of axonemal microtubules 6): Retinitis pigmentosa (ORPHA:791, frequent)
- MERTK (MER proto-oncogene, tyrosine kinase): Retinitis pigmentosa (ORPHA:791, frequent)
- MAK (male germ cell associated kinase): Retinitis pigmentosa (ORPHA:791, frequent)
- TMEM98 (transmembrane protein 98): nanophthalmos 4 (OMIM:615972, occasional)
- CC2D2A (coiled-coil and C2 domain containing 2A): Retinitis pigmentosa (ORPHA:791, frequent)
- RP1 (RP1 axonemal microtubule associated): Retinitis pigmentosa (ORPHA:791, frequent)
- PDE6A (phosphodiesterase 6A): Retinitis pigmentosa (ORPHA:791, frequent)
- AHI1 (Abelson helper integration site 1): Retinitis pigmentosa (ORPHA:791, frequent)
- SAG (S-antigen visual arrestin): Retinitis pigmentosa (ORPHA:791, frequent)
- GDF6 (growth differentiation factor 6): Leber congenital amaurosis (ORPHA:65, occasional)
- RP2 (RP2 activator of ARL3 GTPase): Retinitis pigmentosa (ORPHA:791, frequent)
- KCNJ13 (potassium inwardly rectifying channel subfamily J member 13): Leber congenital amaurosis (ORPHA:65, occasional); Severe early-childhood-onset retinal dystrophy (ORPHA:364055, frequent)
- IQCB1 (IQ motif containing B1): Leber congenital amaurosis (ORPHA:65, occasional)
- RGR (retinal G protein coupled receptor): Retinitis pigmentosa (ORPHA:791, frequent)
- RNU6-8 (RNA, U6 small nuclear 8): Retinitis pigmentosa (ORPHA:791, frequent)
- GUCA1B (guanylate cyclase activator 1B): Retinitis pigmentosa (ORPHA:791, frequent)
- RNU6-2 (RNA, U6 small nuclear 2): Retinitis pigmentosa (ORPHA:791, frequent)
- LCA5 (lebercilin LCA5): Leber congenital amaurosis (ORPHA:65, occasional); Severe early-childhood-onset retinal dystrophy (ORPHA:364055, frequent)
- BBS2 (Bardet-Biedl syndrome 2): Retinitis pigmentosa (ORPHA:791, frequent)
- TMEM216 (transmembrane protein 216): Retinitis pigmentosa (ORPHA:791, frequent)
- IMPG1 (interphotoreceptor matrix proteoglycan 1): Retinitis pigmentosa (ORPHA:791, frequent)
- CDHR1 (cadherin related family member 1): Retinitis pigmentosa (ORPHA:791, frequent)
- TM2D3 (TM2 domain containing 3): neurocardiorenal malformation syndrome (OMIM:621379, 1/1)
- NR2E3 (nuclear receptor subfamily 2 group E member 3): Retinitis pigmentosa (ORPHA:791, frequent)
- AIPL1 (AIP like 1 HSP90 co-chaperone): Leber congenital amaurosis (ORPHA:65, occasional)
- USP45 (ubiquitin specific peptidase 45): Leber congenital amaurosis (ORPHA:65, occasional)
- ARHGEF18 (Rho/Rac guanine nucleotide exchange factor 18): Retinitis pigmentosa (ORPHA:791, frequent)
